# regulation of cell motility

Organism: Mus musculus
Source: miEAA, miRPathDB GO Biological process mature

microRNAs (2):
mmu-miR-125b-2-3p mmu-miR-2861
